GO term: alpha-1,6-mannosylglycoprotein 2-beta-N-acetylglucosaminyltransferase activity
Species: Xenopus laevis
Database: Gene Ontology annotations
Description: Catalysis of the reaction: UDP-N-acetyl-D-glucosamine + alpha-D-mannosyl-1,6-(N-acetyl-beta-D-glucosaminyl-1,2-alpha-D-mannosyl-1,3)-beta-D-mannosyl-R = UDP + N-acetyl-beta-D-glucosaminyl-1,2-alpha-D-mannosyl-1,6-(N-acetyl-beta-D-glucosaminyl-1,2-alpha-D-mannosyl-1,3)-beta-D-mannosyl-R.
Identifier: GO:0008455
Synonyms: alpha-1,6-mannosylglycoprotein beta-1,2-N-acetylglucosaminyltransferase activity
Parent terms: is a acetylglucosaminyltransferase activity; is a catalytic activity, acting on a glycoprotein
Aspect: molecular function
Evidence codes: IEA electronic annotation

Genes annotated directly (3):
- mgat2.S (mannosyl (alpha-1,6-)-glycoprotein beta-1,2-N-acetylglucosaminyltransferase S homeolog): enables, IEA
- mgat2l.L (alpha-1,6-mannosyl-glycoprotein 2-beta-N-acetylglucosaminyltransferase like L homeolog): enables, IEA
- mgat2.L (mannosyl (alpha-1,6-)-glycoprotein beta-1,2-N-acetylglucosaminyltransferase L homeolog): enables, IEA
